PMC4147327-oncotarget-05-4337-s002.xls-Up-Unnamed 1
Homo sapiens, Enrichr library Rummagene signatures

Study: PMC4147327
Set type: gene sets mined from supplementary tables of open-access papers
Resource: https://rummagene.com/

Labelled up (268):
A2M, ABHD2, ABI2, ACVR1B, ADAM12, ADAM18, ADRA2A, AGFG1, AGRN, ALG13, ANKEF1, APPBP2, ARAP2, ARFGAP3, ARHGAP22, ARHGAP28, ARHGEF10, ART3, ATP2C2, ATP8A1, B4GALT6, BIRC8, BPIFA1, C7, CALML3,
CALR, CAMKMT, CBFA2T3, CBS, CCND1, CCND2, CD24, CD28, CD3D, CD44, CDH11, CEACAM1, CEACAM5, CEACAM6, CEACAM7, CEBPE, CERT1, CHAC1, CHL1, CHRM5, CHST15, CIZ1, CLCN4, CLEC1A, COL6A1,
COL8A1, COL9A2, CPA3, CPB2, CPN2, CSH1, CSH2, CSHL1, CST7, CTNNA3, CTSD, CXCL12, CYB561, CYP26B1, CYP2C18, CYP2C19, CYP2C9, DAB2, DACT1, DAPK1, DDIT4, DEAF1, DHRS7, DNAJC1, DNAJC16,
DYRK1A, ELAVL2, ENTPD7, EPX, ERP44, F2RL2, FAM216A, FAT4, FGB, FOXE3, FUT8, GABRA5, GALNT14, GAS1, GCG, GDF10, GGPS1, GH1, GH2, GJC1, GPR176, GSTA1, GSTA2, GSTA3, GSTA5,
GTF2IRD1, GTPBP1, GUCY1B1, HERC6, HEYL, HIF3A, HMGCS2, HRH4, HSPB7, IGF1, IGFBP2, IGFBP5, IGLL1, IGLL5, IL1R2, IL2RG, ISG20, ITM2A, JAG1, KANK3, KAZN, KCNA4, KCNMA1, KDM4D, KDM4E,
KDM4F, KHK, KIF2A, KIR2DL1, KIR2DL2, KIR2DL3, KIR2DL4, KIR2DL5A, KIR2DL5B, KIR2DP1, KIR2DS1, KIR2DS2, KIR2DS3, KIR2DS4, KIR2DS5, KIR3DL1, KIR3DL2, KIR3DL3, KIR3DP1, KIR3DS1, KLHL23, KRCC1, L1CAM, LGALS8, LGALSL,
LIPE, LPAR6, LTF, MAPT, MEF2C, MFNG, MID1, MIS12, MLC1, MUC1, MYOZ1, N4BP2L2, NCK1, NENF, NFATC4, NR0B1, OAS2, OLAH, OR1E1, OR1E3, OR52A5, OR7A10, OR7A17, ORAI2, PARD3,
PAWR, PCDHB11, PCDHB12, PCSK2, PDGFC, PER1, PGAP1, PIEZO2, PLAAT3, PLCL2, PLP1, PLXND1, POU3F1, PRG2, PRKG2, PRSS12, PSG1, PSG3, PSG4, PSG6, PSG7, PSG8, PSG9, PTPRB, PTPRD,
PYGO1, RAD54B, RARB, RBMX2, RET, RFX2, RIN2, RIN3, RRP8, RUNX3, RYBP, S100A2, SCAMP1, SCN11A, SEMA4G, SERHL, SERHL2, SERINC5, SERPINE2, SERTAD2, SIGLEC1, SIGLEC24P, SIGLECL1, SLC10A2, SLC11A2,
SLC12A7, SLC16A10, SLC20A1, SLC4A4, SLITRK3, SMAD5, SMARCA1, SMPD1, SNTB2, SPRR1A, SREK1IP1, SSX2IP, STX6, STX7, SUCO, SUSD4, TASP1, TBC1D4, TCF7L2, TCL1A, TFPI, TKTL1, TMC7, TMPRSS15, TNFSF10,
TNFSF18, TNFSF4, TNKS, TPM2, TRIO, TROAP, TTYH1, TUBGCP3, TYRO3, VEGFA, VPS11, VPS50, WDR33, WLS, XDH, XIAP, XRCC4, ZBTB20
